Organism: Danio rerio
Source: FishEnrichr library Phenotype GeneRIF Predicted zscore
Set type: genes predicted for the term from their co-expression with genes already linked to it

Genes (93):
dla, gamt, frem3, col11a2, rab11a, col1a1a, nr2f1a, igf2bp1, egfl6, fbn3, isl2a, hoxd4a, fzd7a, slit3, mdka, chrnd, jam3b, plod1a, itgb1a, ewsr1a, ptch2, lfng, thbs4b, hmcn2, lama1,
fras1, akt2, col4a5, enc3, ascl1b, dld, pou3f2b, gli2a, tfap2a, vdac2, gja2, pitx3, rpl5a, sp9, naca, hoxb1a, wnt5b, col1a1b, yap1, net1, gli1, tfap2c, meis1b, six3b, col2a1a,
fzd2, actn3a, itgav, zeb1b, smo, fgfr2, neurog1, gatm, myo1b, ngs, hoxb8a, tnnt3a, gsk3ba, mylpfa, cxcl12b, sec31a, cav3, smyd1b, meis3, col18a1a, mmp15b, gli2b, notch3, nr2f2, col4a6,
myh10, frem1b, rapsn, ephb4a, sox9a, myhz2, dlc, znf503, paics, tnni2a.4, boc, lamb1a, cdon, smyhc1, lama5, cdh2, gbx2, epha4a

Gene set: retinal ganglion cell axon guidance
